Relations of Homo sapiens RWDD2A in MSigDB transcription factor motif sets, through Pathway Commons

RWDD2A has its expression controlled by ELK1; HIF1A; TCF3.